# CAC codon-amino acid adaptor activity

Organism: Drosophila melanogaster
Source: Gene Ontology annotations
Aspect: molecular function
Evidence codes: ISM sequence model

A triplet codon-amino acid adaptor activity that recognizes a CAC codon.

Genes annotated directly (6):
- mt:tRNA:His-GTG (mitochondrial transfer RNA:Histidine-GTG): enables, ISM PMID:18957446
- tRNA:His-GTG-1-1 (transfer RNA:Histidine-GTG 1-1): enables, ISM PMID:26673694
- tRNA:His-GTG-1-2 (transfer RNA:Histidine-GTG 1-2): enables, ISM PMID:26673694
- tRNA:His-GTG-1-3 (transfer RNA:Histidine-GTG 1-3): enables, ISM PMID:26673694
- tRNA:His-GTG-1-4 (transfer RNA:Histidine-GTG 1-4): enables, ISM PMID:26673694
- tRNA:His-GTG-1-5 (transfer RNA:Histidine-GTG 1-5): enables, ISM PMID:26673694

Identifier: GO:0033426
Parent terms: is a triplet codon-amino acid adaptor activity
